GFI1 (growth factor independent 1 transcriptional repressor) (part 2 of 3)
Homo sapiens, TFLink, small- and large-scale evidence

Targets, continued:
WNK3, CDS2, NIPA2, MRGPRX2, FAXDC2, SAXO6, SEMA3C, LIG4, ZW10, EP400P1, BCAT2, FAM219B, LAMTOR1, APBB1, MAPK1, IPO11, CDK9, MUC1, BZW2, PIK3C2A, RANGAP1, DRD2, RGS5, PACS2, VAMP4,
MYL11, HAS3, YAF2, MAVS, ZBTB46, SVBP, H1-2, AHDC1, TRIM69, THRSP, KLHL6, MYO7A, CDC7, CCNC, TENM3, CBY2, LARP4B, MRPS23, BARHL1, WDR24, DLGAP4, CDC37, CKS1B, GPR15, UBE2H,
MTCH1, SPTAN1, MAT2B, TTLL8, EIF3F, BCAR3, SERGEF, DYRK4, KCNJ3, TCTA, C5AR2, DEMA1, RGS20, VASH2, TRAF2, LARP1, USP8, ALS2CL, PEX3, ERF, TRAV9-2, DNMT3B, PRKCI, VSTM2L, ADAP1,
EEF1A1, HMGN3, PPFIBP2, BCL2A1, NCOA3, ECPAS, DNAJB4, DYNLT3, ALOXE3, YIF1B, MPC2, APOF, GNL1, FAM76A, DNAJC10, RPRM, TIA1, ADORA2A, PRCD, CLHC1, TIMMDC1, RUNDC3A, KAT2A, RCAN3, SNCA,
NUDT9, SELENOW, MYT1L, CEBPZ, PIGH, WASHC4, ZWILCH, GAS7, AGO3, LTBP1, KCTD3, CEMIP, FAM111A, KRABD2, NIPSNAP2, OBSCN-AS1, KDM2A, LSM3, RTBDN, KNOP1, POLR2F, MLH1, ST3GAL6, MCFD2, DDHD1,
EIF4EBP1, GBE1, MAPRE2, RASSF2, NAA15, HSD17B8, RMDN3, SLC19A2, CDC25A, EIF3L, APAF1, IL21R, GNAI3, RAD51C, SLC4A3, SYN3, COL17A1, MYL12A, KCNJ4, INSRR, DNAJA4, XYLB, HEATR6, SAMD14, SPMAP2L,
SLC30A10, GZF1, ITGB7, PSME3IP1, TMEM205, LPAR6, CFAP57, AGPAT3, ZBTB5, TLE1, ANXA3, ZNF250, NUP42, RASGEF1A, TRAPPC6B, GNAS, SIAE, SLC20A2, UQCC5, FAM222A, ZNF234, GPR21, SYNJ2BP, ZNF500, TBX4,
DOCK5, RPAP1, USP27X, FDFT1, EVC2, ANKRD44, SLC35A2, P2RY8, STRN4, CSGALNACT2, PSCA, TMUB1, ZNF200, GRIN3B, TECPR1, CDH24, ATG4D, BCORL1, TMED5, GPT2, CBX8, NOL9, RIOK2, LOC400499, INHA,
DNMT1, HNRNPA1, RIC8B, SECISBP2, BCL3, OAS3, ZNF575, NIM1K, IGHV7-81, ACSS2, ADGRE2, FBXO6, FZD3, CALCRL, DENND2A, ATF7-NPFF, GTF2E2, LENG1, LHFPL5, TMEM43, FBLN1, CPB1, LRRTM3, SGSH, SEPTIN2,
FAM187A, BICDL2, MOCS3, STXBP3, TIAM2, BACH1, CYGB, POLL, LARS2, MEIS1, TLX2, ERLN, HTR5A, EIF4EBP2, NCS1, SSH3, DPP9, BBS4, COLEC11, QTGAL, ERLEC1, LXN, SH3KBP1, ZBTB2, LGI4,
SLC9D1, CMSS1, AP1G2, PAK6, IFRD1, PRCC, C3orf70, GFI1B, VXN, KATNAL1, LITAF, DHX15, BLTP1, GATA6, AIF1L, RAB39B, ARHGAP21, GPLD1, MTSS2, PRMT2, CSE1L, PTX3, NOL8, RCHY1, FAAP100,
USP2, SEC16B, TEAD3, GAB3, GPALPP1, LRRC43, COLEC12, SCP2, PLK1, DNAJC19, UPF2, NAT8, JMY, SLC27A5, PDCL2, RNF144B, PAIP2B, CTC1, CCL15, THAP1, CYP2R1, SULT1C2, MIA2, FERMT2, RPL27,
AGPAT1, TRBV9, FNTB, CDK5, CCNB3, FAM120C, BRMS1, USP25, SNX19, SLC37A2, ANKRD63, HAPLN4, CD1E, FAM20C, MT-ND5, RECQL, JRK, BPIFA1, EXD1, LMCD1, CCNT2, DGLUCY, HDAC9, PRSS22, PAQR8,
ITFG2, APC, TPRKB, LONRF1, NAA16, LHX3, TRIM41, PPP2R3A, FAM117A, NCKIPSD, DPP10, ARMCX5, ANAPC1, COA6, ZNF460, MDFIC, HYOU1, SOCS5, RMND5B, ATP23, GRAP2, ARHGEF19, BICD1, PFKM, GNAI1,
TATDN2, CORO1C, PARVG, NICN1, MAK16, RNF8, CORO1A, PHC1, C1orf122, ST8SIA6, ALG13, KHNYN, AP1G1, RAB20, STK11IP, ETV4, AVEN, YRDC, CLVS1, CACNA1D, AQP6, RALGAPB, ELAPOR1, FBXL3, WFDC3,
EPM2A, TNNI2, SP6, PPP1R18, RAB21, DNAL1, AP1AR, CYP17A1, VPS35L, EXT1, LILRB3, UTS2B, MFAP2, TBC1D10A, KLF3, ZNF35, CA10, GANC, ICA1L, C16orf95, ANKRD10, L3HYPDH, UTP20, MCF2L2, BRAF,
GBP4, ZKSCAN2, ADAT2, APP, AIG1, ARL5B, GAPVD1, NT5E, RIF1, SUCLG2, POLD4, OSBPL7, TTC14, UBA7, FAM228A, NUCKS1, DSG3, PRICKLE2, ATOH8, FBH1, NUP155, SEC61G, FAM114A2, AGPAT4, CMTM7,
TMEM183A, SPP1, DYDC1, C20orf203, NRG2, PTPRK, VPS13A, FUNDC2, LPAR1, THEM6, VDAC1, PPARA, OSER1, SPTBN1, ASAH1, BKGD, MNAT1, TBC1D14, AJUBA, NF2, TZMP1, LMAN2, MTX1, INO80B, TMA16,
MPST, GCSAM, RNASEH1, TNFRSF10B, TSPAN4, ECE2, MYL6B, FRS3, TAF9, DCLRE1C, UGT3A2, MTMR1, TYW5, SEC14L2, IRF7, BARHL2, DTNB, CCNI, TMEM170B, MYO18B, EIF2B2, TACO1, ABT1, CSNK1G3, PPP4R3B,
INTS6, MINDY2, EPB41L2, DEPDC1B, SENP8, COL13A1, RTN4IP1, GUCD1, CRADD, RAF1, FASTKD1, C8orf44, SETDB1, OXLD1, MICAL3, GALC, HDGF, CFAP221, OTUD1, R3HDM1, SANBR, RAB6A, PHOX2B, TSEN34, CERS5,
DCAKD, ANKRD53, TEC, UBE2I, ZNF24, PNPT1, SLCO4A1, HUNK, SEMA4C, ZNF470, ZC3H12C, RGS9, RGS7, NHSL1, TIMM9, FOSL2, ANKRD22, PSMD14, LRRC46, ANKRD26, ZNF436, CPNE8, ITPKB, ECT2, SPSB3,
PUS7L, ALCAM, ITGA2B, NQO2, CPT2, HGD, SFXN1, ERP29, RAD17, GNE, PPP1R13L, CCR1, PROP1, RPF2, KIFAP3, BFSP2, DHX37, SLC6A6, SNRNP48, LRRC37A3, ATRAID, PDXDC1, RNF113A, SLC23A2, MBNL1,
SCO2, IMPG1, PLEKHG5, MX1, NGLY1, ARFRP1, EEA1, BDP1, KIFC1, XPNPEP3, ALKBH1, FKBP3, CTSO, FHIP1B, PREPL, ARRDC3, DNAJB13, KBTBD4, ARK2N, PNPLA8, TMEM132A, POLG2, RDX, NENF, DPY19L3,
NXPE3, NOTCH2NLA, UNC93B1, IL12A, UGP2, ATXN1L, SLC5A6, SLC11A2, OGA, PHAF1, MAPK9, IPCEF1, ACVR2A, FOXI2, GSDMA, TNFSF11, C1orf105, SLC30A5, LINC03043, ABCD2, GPR158, PCSK2, HADHA, EMP3, RPL34,
MARCHF2, RMDN1, HCST, SNIP1, CNR1, PDGFRA, CC2D1A, HECA, USP49, P4HTM, RHBDD2, SLPI, PTK7, PRPF38A, KPNA2, SPIN4, NOXA1, WDR77, RRAGB, MAPK7, WNT3, RETN, LPCAT1, LRP8, MAGI3,
ATP13A2, IFITM3, SRPRA, NPRL2, DEPDC4, ATL2, TCAIM, MAN2C1, SACM1L, TMEM229B, KICS2, ARHGAP4, MTR, CHIC2, TAF6L, CCDC159, DAAM1, SNRPB2, NETO2, ERVFRD-1, MIB1, ZKSCAN1, MS4A6A, AFG3L2, NR1D2,
DNER, FEN1, KTI12, RFK, FOLH1, GNA13, CSMD3, MRPL48, TMEM161B, RFX5, APIP, ALKAL1, LDHA, SPAG7, CSTB, C14orf119, CDC16, FUCA1, SSR3, C12orf43, UNC5B, BPTF, ZNF439, ACTN3, MTNR1A,
CSNK1A1, MED6, YIPF3, MED14, NADK2, TXLNA, RAC2, TMEM9, PDK1, SPMIP1, SLC27A6, RC3H2, ABI3, TRIM7, NIPA1, SETD7, MRPL39, UBE3D, PSMA4, SHISA5, ITPKA, TIMM29, KRT33A, FHIT, HACL2,
EXOSC5, NOS2, BCL2L12, ZHX3, HPS3, NSD3, MXRA8, ZSCAN23, ACTR3, PDE1C, C11orf71, FTO, ELMO3, ATAD2, PCYOX1L, HOXB5, CCN3, AP3B2, C17orf67, SEMA6D, CA14, LGALS9, MFSD8, IL2RG, GMEB1,
SRBD1, PDE11A, MARCKS, CTSV, REPIN1, RTTN, FOXD3, PTCH2, STARD9, BAALC, GPR85, GADD45A, SELENOH, PPP2R5D, BPIFA2, SP8, UNC45A, CAMTA1, SEC61A2, NUFIP1, EIF2AK4, HNRNPLL, DYNLT4, MYO1D, TRIM28,
NPHP3, BFSP1, CHKB-CPT1B, ISCA2, PACS1, TUSC2, GCA, RPGRIP1, VDAC3, CLCF1, SPX, MYL6, ADAM28, BRD2, TEDC2, PRR23E, CES2, PGF, TRIM6, SPAG9, ITIH5, GPR180, DNAJC11, MCOLN1, SLC39A11,
SRSF9, SLC3A2, GLIPR2, ANKRD33, COMMD5, AP4E1, TRAF4, HMGN1, HSP90AA1, TM9SF1, MED13L, ZNF317, MED1, DHRS12, DHRS3, TYROBP, LRRFIP2, NOD1, ADAMTS1, GOLGA8B, TEX35, FBXO38, STK33, RPP14, GOLIM4,
KDM4A, KLK6, SARM1, ITGAV, C4orf36, EPHA2, ZNF225, TMEM67, CA2, MTCL2, PRMT7, SERPINB13, C19orf12, EWSR1, PLPPR1, MSMP, ATG16L2, ZCWPW1, PTPA, NEK10, ASAP3, SMIM20, RGS19, TOR2A, TRIM13,
AGRN, ZSWIM9, ELMO1, EXT2, MAML2, ZPR1, DIXDC1, SAMSN1, CLCN3, ZSCAN29, SPATC1L, FTH1, WDR41, TPTE, SLAMF7, CCDC78, ADORA3, MRPL3, PCSK6, SH2D6, PARD3B, MFSD11, RNF43, ATP5MK, RIMKLB,
CHAC1, LDB2, PPP1R35, NOTUM, RIPOR3, STAP1, ARFGAP2, LHFPL7, VEGFA, SNRNP40, AMPD3, GABARAPL2, ELOC, LRRC42, RDH11, CYBA, TRAV30, BMI1, NREP, DMRTB1, DPYSL5, ZNF385A, ZYG11A, CASP9, RNF141,
TM4SF19, ELF2, RPL17, FYRD1, AJM1, C19orf38, NOC3L, NLRX1, CDK12, PHLDB1, STAT4, AKAP8L, MANEAL, CAPN11, PDHB, SEC22C, CASP14, RPS24, CENATAC, ACTN1, MIS18BP1, PLP2, VPS72, ZNF251, LIMD1,
DUSP14, MSS51, GASK1B, TASP1, LARP1B, RPS8, SNX17, RAD9B, TIMM10, RNPEPL1, NAPEPLD, MLEC, SLC15A3, SLC12A2, MBTPS2, TOP2B, TEF, PPP1CB, RBM48, ARGLU1, DCBLD2, RCCD1, TMEM242, ACVRL1, LIG3,
SYNPO, ZNF41, ZNF691, TRPM7, UQCRH, RTF1, HOOK3, NME7, CLN5, GM2A, RAP1GAP2, TOP3B, EFHC1, DAPK3, TMED10, H3C1, WDSUB1, FCHSD1, PIP4P1, STX3, ZBTB26, DROSHA, SEMA7A, CRLF3, CEP152,
NDUFA9, KANTR, RGS4, HTRA3, IFIH1, NUP107, IGHV1-3, HS6ST3, EHHADH, YAP1, MBLAC2, TMTC3, HIKESHI, PPIA, ZNF79, PPP1R26, CDV3, CHPT1, TKTL1, ANG, DOCK9, MCCC1, TMEM14A, RAD54L, ZNF57,
TM9SF3, PDGFB, CDYL2, EIF3H, CUEDC2, TBCE, SYT7, RHBDL3, PTP4A2, ZNF548, PTRH2, GSR, MGAT4B, GNB5, EFHD1, CNOT10, UBE2E1, DRD3, INO80, BORA, POLD2, C6orf89, BBS1, NODAL, ZC3H12A,
DISC1, DOK3, LMBR1, KCTD10, SMTN, CYP1B1, LEO1, PTMS, HELZ, H2BC14, NTF4, BLOC1S3, LRATD2, ABCD3, CLOCK, SPATS2, TCFL5, SCAMP2, SYNE1, FAM162B, ACTR1A, COA7, PCSK9, ZC3H13, BYSL,
FBXO15, DNAJB11, TCHP, CSF2RB, MRPL20, LIMK2, CCDC51, ATP5MC1, ZNF573, RARS1, ZFAND4, SNX1, KCNC1, DOLK, UBAP2L, ZNF774, UBB, PARP8, RRM1, TIMM50, MTFR2, LETMD1, SLC71A2, SAC3D1, TMEM272,
RETREG1, KRABD3, MMRN1, TENT4A, NAPB, SIAH1, ARHGAP30, APEX2, SSU72, URB1, EPHA7, SCCPDH, PRAC2, SCRN1, MN1, CCL3L1, ZFTA, TIMM10B, SERPINB8, BTG1, GSN, WDFY1, DDIAS, LACTB, EBNA1BP2,
LGI1, INS-IGF2, MRPS33, BROX, SOWAHC, EYA2, PTGDR, KIF20B, MARCO, PPP4R1, CAMP, CCM2, MAMDC4, PEF1, RSBN1, GPR107, CHPF2, SMC1A, MRAS, IRF2BPL, ERMARD, DZIP3, CARD10, HIF3A, EPB41L1,
BLOC1S5, SERF2, SGTB, AREL1, TUBA1B, HOOK2, SLC35E1, GPATCH2L, AQP9, CYP2A7, COPS9, AKIRIN2, MZF1, DLL4, NR1H3, DMAC2L, KIAA0232, RUSC1, TENT5C, YTHDF2, PUS10, LAMP3, KLHL21, MAFF, SDHAF1,
PTPDC1, RAB7A, C11orf91, TMEM184B, HDAC7, YY1, ZNF518A, MRPL52, TXNL4B, ZNF513, CALM2, NEK7, CTSC, MAPKAPK5, PPIP5K2, SNTB2, HLA-A, C2CD3, UNC5CL, SERTAD1, P3H4, IFT20, ERBB4, SOS1, PHOSPHO1,
CHUK, NDUFAF8, NME9, PTPN6, KIT, TMEM167A, SHCBP1, RASSF3, ISM1, NIPBL, SERAC1, CENPE, TCEA3, GASK1A, SLC2A2, PRKCA, PLPBP, PGLS, RAC3, MRPS15, CREB3L4, ZNF213, TNFSF10, LRRC15, FGFR1,
MYO1G, GAS1, EVX2, AKAP13, OSBPL3, ZNF711, ZSCAN2, EEF1AKMT2, COA5, BET1, UBAC2, APEH, TMEM263, SLC35H1, FZD4, POLR1E, CCDC141, KLHDC4, NDUFA11, IFT80, CDK7, BCL6, KLHL27, EID1, GALNT14,
SEPTIN9, ASRGL1, B3GALNT1, MC5R, BBIP1, MRPL21, LPIN2, STRAP, ZNF283, GOLGA4, AMIGO2, GARIN5A, SLAIN1, ARFGAP1, HOXA9, NEDD4, ZNF276, SRP68, DENND6B, GRHL3, PRPF31, TMEM177, SYK, GRK2, TMX3,
RELN, CYP51A1, FBXO41, POLR3C, ZNF554, HSPBAP1, ZNF546, PSMB1, SDC2, RPS3, CXXC1, OR11A1, CFAP45, TTC28, ITGB8, SPAG1, STXBP1, CEP120, REXO2, GDPGP1, LILRB1, AP5Z1, MIIP, ADAM12, MKNK1,
ZNF267, H2AC20, TXN2, FZD8, JARID2, LAMTOR4, PAH, AVPI1, PDHX, RAB11FIP5, SEC11A, PEPD, BTBD3, CNOT2, ZNF682, TMEFF2, FAM169A, AP3B1, FGFR1OP2, CFAP276, RPL31, CTNNA2, TINF2, ICE2, DBR1,
CWC22, TFG, USP4, SEC24C, NFYA, TBPL1, TALDO1, TMOD4, ATP8B1, BRI3, LAT2, TACC3, CLDN1, TFAP4, AGBL4, DAB1, TGFBR2, IPO5, ACHE, AMZ2, MBD4, CHI3L1, NKAIN1, UBE2S, PEX13,
VTA1, RPL17-C18orf32, PBLD, ETFDH, POP5, PARVB, LCP1, CABYR, VRTN, IL10, B3GNT5, NKAPD1, ZNF136, POMGNT2, DLGAP1, ORMDL3, EHD2, SLC25A37, GALK2, CCDC42, SEPTIN11, MAPK10, NCEH1, TLR4, DNTTIP2,
EXOSC8, C10orf55, UNC13C, ABHD5, DYNLT5, STEAP4, PACSIN3, DCTN4, ZBED5, MYRF, BRME1, PDE8A, QTRT2, CCNL1, IRAK4, SNTG2, RSBN1L, PHTF1, MCM4, CALHM6, ANKRD35, SF3B6, CCDC77, LRTOMT, AIRIM,
SH3BP5, PUF60, CHURC1-FNTB, SYCE2, DENND1B, SAMD5, EPSTI1, SLC19A1, PGBD5, CCDC24, KLHL8, STK32B, FCGR2A, SNRK, KIAA1549, METTL13, SCAMP5, ZFYVE27, ENTPD7, CASP6, ZDHHC20, CTSG, EEFSEC, PTBP3, NUBP2,
IGLV3-16, ELF3, HEATR3, ARID1A, ANK1, ABCB4, LYPLAL1, CCL13, CXCL8, BCLAF1, GGPS1, POLR2J2, CYP3A5, VAC14, CFAP100, TTLL11, HNRNPA3, LOXL3, CHRNA1, KGD4, SYNM, TTC39A, PRSS16, ZNF547, LIMCH1,
TMC7, NXF1, RFX2, ITGA1, RPL32, SAT1, FAM78B, PSRC1, BOLA1, SCARB1, SCUBE2, DGKH, SVEP1, RNF32, ZNF875, FER, DYNLT2, SCNN1A, IQCK, BAD, FKBP10, SRPK2, ADAM32, C2orf68, CREG1,
AP2B1, ATP6V0A4, SKA2, BTBD7, PRRX1, MYO15A, TPST1, MRPS30, ZNF410, KDM3B, FAM182B, UTP15, PTPRJ, NSUN2, GRK7, DRC4, ATP6V0A1, MCF2L, DBP, PCYT2, LYG2, ZNF780B, GOLGA7, RARS2, LINGO1,
OGFOD2, FCER2, PLPP5, CLIP1, CTDSPL2, ALKBH6, VPS9D1, SYNE2, ASS1, USP10, INSC, IGLV1-47, CD200, KCNH6, SH3YL1, ARMC7, SLC44A3, PTCD2, SYT4, TIMM17A, STX17, CCDC146, IGF2R, CEP290, CACNA1A,
MAP3K10, PSMB5, BBS9, CRACD, GABPA, SFN, ENDOU, OGDH, TLE2, SMIM10L1, SART1, UQCR10, HDAC10, SMARCC1, TRIP13, VEZT, RIC8A, WDHD1, LIG1, SLC4A1, DIS3L2, HOMER3, ZACN, PPIG, GGA2,
CCDC68, ALDOA, ZFP90, CD2BP2, JPH1, CAPZB, ZNF221, CHCT1, TPM2, MLXIP, LIAT1, LILRA2, SMCO4, ZNF25, EXD2, AQP4, BTAF1, CCDC194, PATZ1, PIK3CB, TRUB1, LRRCC1, ROCK1, WIZ, PCBP2,
DMAP1, SPRY1, SLC35B3, SFRP4, SPATA33, AZIN1, WDR81, METTL24, OTX1, PILRB, CUL1, CIMAP3, SLC13A4, ZBTB38, TGFB2, TRPC3, FAM162A, NOC4L, SLC39A8, FAM53C, POLR3G, HBP1, INVS, EHMT1, MAPK4,
UQCC6, MAN1B1, FRY, ZHX1, SEC23A, DUSP11, TMEM168, DNAJB12, BEND7, GLO1, ACSM3, TSPAN5, PCNX3, HLA-DOA, UNC119, ACAD10, TMCO2, RPL15, CFAP46, PRPF3, CS, ATP2B3, ARID3B, CEP57, CABP1,
AGK, CASTOR3P, VIM, TMEM17, CHRNA6, MYBL1, PLIN3, SLC2A10, ATG10, ZPBP2, KCNA6, ADCY9, ANKS1A, ISL2, PDE6D, FBLIM1, MED23, NEUROD6, CARMIL2, SSBP2, SPAG4, TRIM29, FAM217B, RNF38, TAF3,
FAM107A, CLN6, SCPEP1, ASB7, ACTG1, RCC2, RDM1, MTF1, EPOR, MOV10L1, CCDC34, SHISA7, ENTPD4, ARHGEF10L, TSPAN9, NAA40, CRTC3, LTBP3, FARSB, ZNF571, EGR4, TMEM248, ZNF721, IZUMO1R, FNTA,
MBP, FAT1, DDX25, CD53, DHX36, CDK20, NEDD1, TWIST2, DUSP7, HOMEZ, SSR2, RPAP2, ARHGAP5, PCDHGC3, PIP4K2B, UBA3, SRRM5, MYLK, POLR2K, TFRC, PLA2G4A, SLC6A8, SPATA31G1, GLRX2, MROH1,
PNCK, PRKCH, TTC31, SCLT1, TRIM65, PRR29, COCH, ELOA, MGRN1, ZNRD2, CRABP1, PRKACB, UBE2L5, RMC1, H2BC12, IFI30, HHIP, AKR7A2, PDLIM1, UQCR11, CHST9, CNBD1, SLC9A7, TRIM45, PECR,
PRLHR, IL17D, SLC25A32, ZMIZ2, AKAP9, SMC3, NUMB, MBOAT4, UPF1, C6orf52, ZC2HC1C, MATN2, DNAJB2, HNRNPK, CTPS1, TBC1D13, MRPS35, KCNJ10, IFT70A, CYP19A1, ADCY6, GRINA, CASP3, PROSER3, SCAP,
ALDH7A1, HBEGF, LRRK2, RNF114, TP73, SLC22A15, PSMD3, AIMP2, CXCL2, IP6K2, NUSAP1, PIH1D2, ZNF331, CLYBL, TM4SF1, PRKD3, TXNDC17, MRPL57, BEND6, NDUFS3, DNAH14, SGK2, CKM, UBE2J1, ACP7,
FBXL12, GRK6, SULF2, ERCC6L2, AAAS, NOC2L, GVQW3, UBXN8, TP53AIP1, TMEM222, INTS6L, MYO1B, SAPCD1, SOCS6, TINAGL1, HSDL2, MTPAP, RUNX1T1, TTC38, C21orf91, MARK1, PCSK7, RAB13, ALG3, MKI67,
RAB31, ZNF572, SYVN1, PLEKHG3, ZIM2, SHBG, AP1S3, MAJIN, CKAP5, GIMAP1-GIMAP5, KCNAB1, DUSP3, PYCR3, NELFA, SLC26A6, GTF2H3, PNPLA6, RBM38, RETREG3, NDUFAF5, FAM13B, DAD1, TCEANC, TSC22D1, ARHGEF1,
ABCG4, DTNA, CLUL1, NUMA1, DHRS9, PDAP1, NOS3, BICDL1, TBC1D2B, PAXBP1, CGRRF1, REEP3, GGH, DHX8, MEF2A, CEP126, TREM2, LIMA1, ABCA4, ARAP1, STAMBP, RNF216, MPZ, SLC39A13, FUCA2,
CTNNBL1, ABCA6, VAPB, SOX14, SRRM3, MYNN, CDC6, WDPCP, EPHB6, OLFML2B, SERPINB6, PLIN2, SHMT2, AP4S1, SCNM1, NEIL2, TTLL12, BOLL, METTL18, CREB1, RNF180, ANGPTL2, CLBA1, MYL3, PLOD3,
SELENOI, RNF115, GPN2, MRPL45, GALNT10, SHROOM1, PHF20L1, TFDP1, HSF1, PIM1, KCTD8, DCTN5, FIZ1, CACNB2, ZNF567, AKNA, UBE4B, INTS12, WDR54, TBL1X, ACTR10, ALG9, CAMSAP1, THAP12, PNLIPRP2,
CLPSL1, SEZ6L2, CANX, GSTO2, CCDC167, RBMS3, ADGB, INSIG1, SPATS2L, FUBP3, CYB5R1, P4HA2, GPSM3, LBX2, RAVER2, RTKN2, TRPC1, SCAF11, CCDC154, SRSF3, CLDN23, CD244, TFAM, TAPT1, UBE2D3,
CA4, SLC35A5, NPR1, ANKRD24, KDM5B, CDC42EP2, RRBP1, DUSP4, WWC1, LDLR, RAI1, E2F8, RPF1, DNAH7, EDEM2, COPZ2, SGCB, ANP32E, ANKIB1, TLN2, ATXN7L1, ADGRB2, HECTD1, TMEM129, CNRIP1,
DNASE2, TRAV8-3, TAF5L, TMEM275, SDHA, VSIG10, ITGAL, EML6, FAH, MAST4, DPCD, ZNF609, PAN3, KCTD14, KIF1C, KIN, RALYL, FIP1L1, ZNF608, GYG1, NIN, STX4, SIRPG, CDK5RAP3, SLC66A2,
ASTN2, GUK1, NARS1, GCSAML, LRP6, PARD3, DENR, MAPK3, CCT2, NFATC3, PPM1G, YEATS4, DIPK2A, THOC7, OTUD4, TNPO1, FABP3, RRM2B, ISG20, BBS5, SLC4A8, HVCN1, ZNF12, NSMAF, MATR3,
ATP5F1E, C5orf15, ALDH1B1, CBLN3, FGR, TEN1, MRPL22, GEM, SCFD2, TBR1, NDNF, RPS15A, NOTCH1, OCIAD2, RBM18, SMPD4, NT5DC4, CFI, ACCS, RPLP1, LRP2, EFCAB8, TUBB, SGSM1, CALD1,
NCKAP1L, C17orf58, PDCD5, RPL26, PNRC2, RNF40, SYS1-DBNDD2, NAPG, SHFL, MRPL38, WDR12, PIK3C3, DUS1L, HLCS, ZBTB12, FFAR3, SIPA1, LRRC1, NSUN6, GNB1L, ZBTB25, CFAP61, SLC43A2, POLR3A, ATF7,
SLC30A7, TBC1D19, HCRTR1, RNF187, ANAPC10, BRD7, PPA2, GHR, PGRMC2, TTC21B, ATP8B2, URB2, NT5DC2, XK, INSM1, PCYOX1, PPP2R3C, SPC25, DZANK1, SMARCB1, COL2A1, FBXL13, TEX264, BNIP3L, RPS26,
AZIN2, GATAD2B, PSEN2, POMT2, ST3GAL1, ZBTB8A, SMIM43, SLC16A1, NKAIN3, GSX2, ARMCX4, MICU1, MYOF, TMEM69, HELLS, DUSP5, PCCB, ZNF678, APOOL, C8orf82, CIMIP6, ARID4A, KPNB1, GATAD2A, APMAP,
MAN2A2, GCN1, DNAJB5, GNB2, ZNF511, ZNF230, POLG, RGR, PPP1R21, PFKFB2, SPCS2, STRADA, ASNS, SNAI2, TMEM192, VTI1B, ELN, YTHDF3, AGBL2, YY1AP1, PLCG2, MRPS10, UTP14A, ZNF576, SATB1,
ARFIP1, SMIM19, MITF, SMC5, KLF5, POLE2, FMR1, LZIC, RNF4, CLDN12, DENND10, AURKA, ZC3H10, MAPK1IP1L, SPNS1, FAM50A, POLM, MCUB, WDR33, TMEM219, HMOX1, PDCD2L, MEIG1, NEDD8, ATP5PF,
ANKRD62, ZNF106, MRPL32, BRSK2, BTG2, SYNJ2, VIPR1, NCDN, ZMAT5, BTBD19, GRHPR, L3MBTL2, BRF2, ADA, ARL3, ZNF398, RAB12, MEX3A, C1orf159, KRTCAP2, SYNGAP1, C17orf75, ZNF524, DNAJC8, LPCAT4,
GLOD4, DRD4, TERF2, APOLD1, DBI, MISFA, NLRP12, CMIP, AKAP19, MB, BMP3, ACAD11, MOB1B, HEXD, RMI1, ELOVL1, WIPF2, PRKAR2B, ZNF45, PCDH17, PSMG3, ANKRD16, NLRP7, TEX56P, PPIL1,
SPRYD3, RPA1, RND3, IRGM, RBPMS2, MAT1A, ABHD18, BRWD1, S1PR2, TM2D3, DNAJB9, GIN1, GNAO1, CPEB2, MKX, PANK2, TUBB2A, IL1R2, ZBTB3, DEGS1, HNRNPH3, ARHGEF2, CTSE, TMEM202, CYP2F1,
NFATC4, TAS2R1, ST6GAL1, ANKRD11, IGSF11, SEMA3A, PPP1R16A, DYM, SERP1, VWC2L, SSRP1, CPE, DND1, EIF4E, FOXN3, ACVR1B, LYPD6B, SEPTIN5, RILP, COL18A1, MAFB, PRODH2, CCDC61, F8, NEURL4,
SHC1, PFN2, AP2S1, TMEM39B, WDR11, HTATSF1, GTF2H4, ATP2B1, RPP38, POLR3F, PTTG1, MALSU1, ZDHHC14, GUCY1A2, TRIM62, KCTD4, ZCCHC24, CRTAP, ACP3, SIAH3, TSLP, CRISPLD1, POMT1, AHCYL1, RECQL5,
RPS6KL1, ADAM11, AEBP2, ADAT1, PKP4, UROS, NCOA6, CATSPER4, TMTC1, ZNF184, SNTG1, HMBOX1, INHBA, DDX5, CST9, UHRF1, OR14A16, CCT6B, ANKHD1-EIF4EBP3, SEMA4A, UIMC1, TRAJ13, GNB4, NAF1, ARHGEF16,
USP51, ACIN1, LYPD5, ZNF19, DERL1, TSNAXIP1, ALOX5AP, FBXO48, BATF, CDH5, TUBE1, CMKLR2, TRAPPC3, RNF183, DCP1A, NEK5, LGALS3, CCT4, APPBP2, GLRA1, NCBP1, UBE2C, HOXA7, ZNF644, RGP1,
CREB3, PCSK5, FLT3, FAM174B, SMG7, GMPS, CAVIN2, ZDHHC6, TPM4, SERPINB7, SOAT2, DCXR, PCLAF, DNM1L, SRP72, MRPS27, ZZZ3, FAM174C, RALA, RASGRF1, OSBPL9, PRR16, FLRT2, PSMF1, ACP1,
ZC3H18, CCT7, OGDHL, SERINC5, CDH23, PPP1R1B, DPH7, NDUFB5, CAMK2N1, CREBL2, PAMR1, PIEZO2, OPTN, MANF, IDS, VSIR, MAGEF1, RNF150, GPRC5C, METTL8, PAIP1, ELP3, ZNF780A, DPH5, KLHL22,
GSKIP, UFD1, ZNF69, GJC3, SLC25A40, MYCBP2, HLA-B, BHLHE41, MRPL19, NUDT17, KRT20, SGCA, UCKL1, UBXN4, JAK3, CCDC91, SOWAHA, CCDC142, ANKRD31, TRAFD1, CCDC112, FSD2, SPRY2, SLC22A1, ITM2C,
ZNF670, PIGB, PPP1R15B, FARSA, AIFM2, MAP1LC3C, CWF19L2, FOXF1, VCF2, PRDX6, OCIAD1, S100A1, CTXN2, RCC1, HACD2, TCOF1, ACTR3C, CTSB, HM13, MBOAT2, ZNF18, ZFYVE26, PIP5KL1, EIF4B, TBC1D1,
PIP4K2A, PTPRA, HIGD2B, HGSNAT, EBF4, MDM2, THAP4, MAPT, ATG14, PLD3, DUS2, SLAMF6, MAIP1, ZBED11, CDIPT, AFF4, FBXL6, PCNX2, PGAP4, STARD13, RAP2A, SACK1F, USP45, NR2C2, PLSCR2,
FBXO25, CSNK2A2, ZNF692, MARF1, ARHGEF3, NBPF12, SF3A1, CLU, DGKI, STIM2, HSF2BP, MINDY3, MEFV, AK6, CCL4, ECEL1, LMF2, PIK3AP1, MTERF2, CFLAR, VDAC2, TRBV28, ACAA1, SLC9B1, BRD1,
MSH5, MS4A3, ERGIC3, ADRA1B, RSPRY1, TRPC4AP, LHX9, UXT, TYRO3, PIP5K1A, CREBRF, TMEM63A, MAP4K4, PPWD1, ASPHD2, MICOS10-NBL1, CRAT, MAP3K19, FYN, DBNL, SLC38A9, CCDC28A-AS1, CPPED1, PIAS4, PSMC3,
DOCK2, LAMA5, PLPP3, CARD19, CETN3, MDM4, CGB7, MYO1F, UBQLN2, CST5, ATP1B3, ASTE1, CLDN10, SRPK1, CHGB, ZSCAN9, DNTTIP1, ACOT2, COPS7B, NDRG1, PSMA3, BUD31, PRMT1, MYB, MIB2,
FAM124A, PLD2, ITGA7, C3orf38, PCBD2, HSD11B1, ZNFX1, P2RY6, GPR27, NAP1L5, PAICS, IL10RA, ZFPL1, GPN3, CDYL, MTMR3, DLX1, NET1, SHROOM3, INSR, POU6F2, DGKA, PRDM2, RNLS, VPS50,
GPHRA, ZNF736, MRPL2, HS1BP3, RCVRN, CXCL3, DNAJC13, ZNF587B, CAPN15, FSCN3, DCAF11, MAF, BCL2L13, WAC, EIF2A, PATJ, ARHGEF37, TDP1, NECAP1, MYCBP, CES5A, LY6K, GCDH, PEX2, EVI2A,
TXK, LYSMD4, USO1, TAF6, PALS2, ASL, FREM3, SLC26A2, ITGB3BP, KCNG3, RNF13, TMEM116, ETF1, FAF1, TSPYL1, GIPC3, ZNF846, NLRP2, NUP43, AIMP1, SV2B, RAB30, TTC32, TRIO, GRID1,
ZIC2, JADE2, BBOF1, CYB561D2, PSMA2, F2R, CCDC107, EIF1B, SH3RF3, HADH, TSR1, LILRA5, CHKB, ZNF292, RASGEF1B, OMA1, TMUB2, TTPA, YEATS2, SLC12A8, EXOSC9, FANK1, MED13, KANSL3, GFI1,
MRPS17, UBE2K, SINHCAF, CASS4, GIMAP4, WDR45, EPS15, BTF3, LTC4S, HS2ST1, C19orf44, PARD6A, TLE4, C1QL3, FAF2, UBE2F-SCLY, JMJD1C, WDR82, C7orf57, AKAP11, ITGA10, ZNF219, GALNT12, GFOD1, PSMD6,
IGLV1-36, FILIP1L, GAD2, FGF18, UBASH3B, SETD6, HNRNPR, CHD8, CCL19, TRIM26, ATP10D, TMEM106A, AAGAB, RPS14, MTPN, NDC1, ZNF521, MIER1, SLC17A8, MGAT4A, MAZ, SLC35B2, WDR1, FOXA3, TMEM209,
SMYD4, PROC, FBXO32, RLIM, ELK4, MTARC2, LONRF3, ZC4H2, SMIM14, USP44, CCL15-CCL14, FLAD1, ZNF358, LARP7, SIL1, TCEAL4, PSD4, LOC645967, TRIM5, GUSB, PHF20, PRKCE, STOX1, SCMH1, SMG8,
IPO8, CSTPP1, CR1, ETFA, PARP10, SPATA24, ITGB4, EIF4G2, ATG13, ZBTB34, SDAD1, NSFL1C, ZNF620, MAPK8IP2, LANCL2, POLH, RPL26L1, S100A9, PDLIM5, H2AZ1, NSA2, LIMK1, KLHDC9, GPATCH11, RSL1D1,
KIAA0753, CCDC106, SLK, SFR1, DHX30, GOLT1B, TESK1, MEIKIN, PHACTR3, GGNBP2, OSGEPL1, CCNG2, EXOC6, DNAJC17, CAV2, NDRG3, MMP24, HEXIM1, TXNDC15, SDF2L1, CETP, DPP3, CD200R1L, DPEP1, STARD4,
SLC60A1, NME1, GRAMD1C, DUSP26, AK2, PCDHGA1, DNAJC25, PROK1, ARAP2, TEFM, BRD3, IL15, ABCC1, ELF5, DNAI3, NPR3, ERO1A, TTC24, MYO15B, HDGFL3, EMSY, AHRR, CCDC148, KCNH1, ADAMTS14,
GDAP1, NAP1L1, ZNF579, CRK, FBL, PEX1, C8orf76, SND1, JPT1, TMEM40, TRIM44, NFIA, GLRB, MMP11, SLU7, GCH1, ICAM3, SF3B5, HES2, RFLNA, PEG10, TFAP2A, PEX19, ZC3H4, TRAV5,
RRAD, NRAS, SRF, CDK6, SPRED1, HEG1, PIK3CD, RPS6KB1, GPNMB, MAP6, GKAP1, SMIM29, ZNF318, HEBP1, RPL8, TSC1, PPP3CC, TMEM114, ADGRA3, KEAP1, CDK2AP2, ERMP1, MINDY1, ACBD7, SMO,
GALNT3, BTNL8, EXOSC10, DENND6A, SLC35A3, MUS81, PCBD1, KCTD21, HEATR9, TRBV6-5, PDSS1, ITFG1, TAF2, CCDC66, PRPF4, PSTPIP1, WWC3, TMEM87A, ZNF155, ADM2, ACACB, SLC18B1, CCAR2, RUBCNL, GPR65,
TRIQK, CDH16, KIF15, MKLN1, MTHFD2L, MTRF1L, GPC4, TXLNB, SNX18, BSX, ING2, ECI1, IL1RN, H2AC11, DAGLB, PPP2R5E, ABI2, GRSF1, S100PBP, BRINP3, ATP6V1A, DNAJC1, ZNF580, SLC24A1, ITPA,
RPS12, ZNF687, EEF1AKMT3, MUTYH, GSE1, DIP2A, ZNF282, SMPD1, ACOT13, FAM222B, PGRMC1, STEEP1, APLP1, CD163, LHX6, HRK, MACF1, GOLPH3L, EXOG, PKN1, SAMTOR, RBMXL1, RSPO2, ETFBKMT, HEPHL1,
MPP4, LSM5, ADAMTS12, OAT, RWDD1, TRGJP2, ARL14EP, CNDP1, SLC39A14, TMX4, STAG2, BTBD2, KCNK17, HRH1, ACSL5, SLC25A17, MCU, KLF16, POLR1F, SUMO3, SUCNR1, CCDC175, GLRA2, MTERF4, UPK3BL1,
FBXL5, RPL7L1, QRFP, TMEM140, SERBP1, EEF1AKMT4, TUBG1, SORBS3, MACROD2, MTA2, TRIM36, CTH, MIGA1, CLPTM1L, GRIN2C, PLA2G15, ACTR8, GFM1, ACY1, MMADHC, HMCN1, DLGAP5, ACAP2, GLRX, FGL2,
RPL28, NUDT8, GABPB1, AADAT, CSNK1E, FZD2, NPTX1, CHAMP1, PSME3, ZNF433, CSRP1, CNN1, BET1L, ARHGAP45, CRIPT, ITIH4, PRDM16, FASTKD3, MCM10, MFSD12, ACBD4, XPO5, EDN1, TUBA4A, DCAF12,
RAB19, SAMD4A, SAP18, SRA1, AURKAIP1, NDUFAF1, RNASEL, GPSM2, TRAPPC4, LRRC8D, SPATA4, CLASRP, CSTF3, CDC40, CD109, IL4R, CNOT7, ATF5, CHST1, NDFIP2, CYP26B1, GPR161, ARID3A, FUZ, GIT2,
UTP4, FRMD3, HYLS1, MRPL1, CLASP2, SLFN12, SPEN, ZNF345, ZNF784, DALRD3, GPX8, RAD50, IL17RD, TAF5, SLC25A16, PIP5K1B, ERBIN, PGAP2, CERS1, RUFY2, HMGN4, SLC22A11, TMEM115, PARP1, TMEM89,
PRSS35, MEX3C, USP33, MIOX, USP11, NAT10, SLC16A6, HIPK1, PCDHB10, CAPN14, SLC33A1, MAGEH1, ELL2, STAG1, B4GALT4, MTFP1, ESYT1, NT5C1A, PHF6, HS3ST1, ZNF540, CLCN2, GMFB, CAPNS1, AMD1
